Organism: Homo sapiens
Source: Rat Genome Database disease ontology annotations
Evidence codes: IAGP association of genotype and phenotype

Genes annotated directly (1):
- TRA2B (transformer 2 beta homolog): IAGP from ClinVar; IAGP from OMIM; IAGP from ClinVar PMID:25741868

Disease: Ramond-Elliott neurodevelopmental syndrome
An autosomal dominant intellectual developmental disorder characterized by global developmental delay, hypotonia, delayed walking or inability to walk, impaired intellectual development that is usually severe, and poor or absent speech that has material basis in heterozygous mutation in the TRA2B gene on chromosome 3q27.
Identifier: DOID:0070715
Parent terms: is a autosomal dominant intellectual developmental disorder
